1-phosphatidylinositol-3-phosphate 5-kinase activity
Danio rerio, Gene Ontology annotations

Catalysis of the reaction: a 1-phosphatidyl-1D-myo-inositol 3-phosphate + ATP = a 1-phosphatidyl-1D-myo-inositol 3,5-bisphosphate + ADP + H+.

Identifier: GO:0000285
Synonyms: phosphatidylinositol-3-phosphate 5-kinase activity
Parent terms: is a phosphatidylinositol kinase activity
Aspect: molecular function
Evidence codes: IEA electronic annotation

Genes annotated directly (1):
- pikfyve (phosphoinositide kinase, FYVE finger containing): enables, IEA
